TG(20:2n6/22:0/18:4(6Z,9Z,12Z,15Z))
Homo sapiens, Harmonizome dataset HMDB Metabolites of Enzymes

Link: http://www.hmdb.ca/metabolites/HMDB53336
Set type: metabolite
Association: protein-metabolite associations by manual literature curation
Measurement: association by literature curation

Genes (34):
APOA1, APOA4, APOA5, APOB, APOC3, APOE, CD36, CEL, CES1, CETP, CPT1A, CPT1B, CPT2, DGAT1, DGAT2, LIPA, LIPC, LIPE, LIPF, LIPG, LPL, MGLL, MOGAT1, MOGAT2, MOGAT3,
MTTP, P4HB, PLB1, PNLIP, PNLIPRP1, PNLIPRP2, PNPLA3, PNPLA4, SLC27A1
